Organism: Homo sapiens
Source: Alliance of Genome Resources disease annotations
Evidence codes: IAGP association of genotype and phenotype

Associated genes (1):
- TBXAS1 (thromboxane A synthase 1): implicated, IAGP

Disease: Ghosal hematodiaphyseal syndrome
A syndrome characterized by increased bone density with predominant diaphyseal involvement and aregenerative corticosteroid-sensitive anemia that has material basis in homozygous or compound heterozygous mutation in TBXAS1 on chromosome 7q34.
Identifier: DOID:0112251
Synonyms: diaphyseal dysplasia-anemia syndrome; GHDD; Ghosal Hematodiaphyseal Dysplasia; Ghosal Syndrome; TBXAS1-RELATED CONDITION
Parent terms: is a autosomal recessive disease; is a syndrome; is a osteochondrodysplasia; is a Refractory Anemia
